Organism: Homo sapiens
Source: GenCC gene-disease validity submissions

Genes (1):
- CACNA1C (calcium voltage-gated channel subunit alpha1 C): moderate (autosomal dominant, Ambry Genetics); supportive (autosomal dominant, Orphanet) PMID:23677916

Disease: long QT syndrome 8
Identifier: MONDO:0032756
